Organism: Homo sapiens
Source: Harmonizome dataset CCLE Cell Line Gene CNV Profiles
Set type: cell line
Association: gene-cell line associations by copy number variation of gene across cell lines
Measurement: copy number variation by microarray

High copy number (527):
PCDHB17P, PCDHB6, PKNOX2, PRMT2, SIGLEC14, TMPRSS15, MIR99A, MIRLET7C, LINC01549, GRIK1-AS2, GRIK1, TMEM232, TFF3, ABCG1, YBEY, DIP2A-IT1, C21orf58, PCNT, LCA5, MIR125B2, LINC03147, C21orf91-OT1, C21orf91, HSPA13, ABCC13,
BTG3, CHODL, CXADR, SAMSN1, SAMSN1-AS1, LOC388813, ANKRD20A11P, APP, S100B, MCM3AP-AS1, SPATC1L, FTCD, LSS, MCM3AP, LIPI, HCG11, LOC285819, BTN1A1, BTN3A1, BTN3A2, BTN2A2, BTN2A3P, BTN2A1, H3C8, HFE,
H2BC10, H2AC4, H1-2, H1-6, H4C3, H2AC6, H3C2, H2BC4, H4C8, H4C6, H4C7, H4C2, H3C7, H2BC9, TRIM38, H1-1, H3C1, H4C1, H1-4, H3C6, H2BC5, H4C4, H2BC6, H3C4, H2BC7,
H2AC7, H4C5, H1-3, H2BC8, H2AC8, H3C3, H2BC3, AIG1, COL6A1, LOC100129027, MRS2, KAAG1, MIR99AHG, RBM11, BTN3A3, DIP2A, NRSN1, BAGE3, BAGE4, BAGE2, H2AC2P, H2BC1, H2AC1, SLC17A4, SLC17A1,
SLC17A2, SLC17A3, SCGN, GMNN, C6orf62, NRIP1, TDP2, COL6A2, POFUT2, LOC642852, ADARB1, PCBP3, KIAA0319, ALDH5A1, GPLD1, ABHD6, DNASE1L3, RPP14, POTED, PXK, RIPOR2, ACOT13, COL18A1-AS2, COL18A1-AS1, SYT10,
AQP7P3, OPRM1, LOC100506990, CARMIL1, MIR3156-3, IPCEF1, CNKSR3, CMAHP, PCDHA10, PKP2, IYD, TRIM49, ZBTB2, DCPH1, WDR12, MYCT1, VIP, PPP1R14C, TPTE, ULBP3, RAET1E-AS1, RAET1K, ULBP2, ULBP1, RAET1G,
RAET1L, RAET1E, FBXO5, MTRF1L, RGS17, AKAP12, EPM2A, FBXO30, LOC100507557, RMND1, SHPRH, RAB32, KATNA1, ZC3H12D, PPIL4, SUMO4, LRP11, PCDHA1, PCDHA3, PCDHA4, PCDHA6, PCDHA2, PCDHA5, PCDHA7, PCDHA9,
PCDHA8, NUP43, SYNE1, LOC100128176, MTHFD1L, UST, SEC24B-AS1, LINC01548, EPCIP, PAXBP1-AS1, CFAP298, EPCIP-AS1, PCMT1, KIAA1217, ELOVL6, CCDC170, ADAMTS1, LINC00113, ADAMTS5, MIR4759, LINC00161, KRTAP19-2, KRTAP15-1, KRTAP19-1, KRTAP19-3,
KRTAP13-4, KRTAP13-3, KRTAP19-5, KRTAP19-4, GRIK1-AS1, FAM86B1, CFI, CASP6, PLA2G12A, KRTAP13-1, MCUB, KRTAP13-2, KRTAP23-1, MIR4327, KRTAP27-1, KRTAP26-1, KRTAP25-1, KRTAP24-1, CLDN8, LINC00307, LINC00160, LINC01426, TAB2, LINC00314, GAR1,
RRH, LRIT3, EGF, TCP10L, ADAT2, OLIG1, OLIG2, CLIC6, SEC24B, HMGCR, SYNJ1, DONSON, LINC00310, PAXBP1, IL10RB-DT, IFNAR2, OCLN, GINM1, HEMK2, USP17L3, KRTAP19-8, IFNGR2, LINC00317, KRTAP21-2, KRTAP20-1,
KRTAP21-3, KRTAP6-3, KRTAP20-4, KRTAP6-2, KRTAP21-1, KRTAP6-1, KRTAP22-2, KRTAP22-1, KRTAP11-1, KRTAP20-3, KRTAP20-2, KRTAP19-6, KRTAP19-7, KRTAP8-1, KRTAP7-1, CLDN17, SMIM11, KCNE2, GRM1, RCAN1, BACH1, LINC00189, KATNBL1P6, RWDD2B, CCT8,
USP16, MAP3K7CL, LTN1, IFNAR1, MRAP, ADGB, LINC00159, MIS18A, SOD1, CRYZL1, SCAF4, PEX3, FUCA2, LOC285740, SLC5A3, LINC00649, LINC00308, MRPS6, SON, GART, COL25A1, ATP5PO, STX11, LINC00320, STXBP5,
SF3B5, EVA1C, URB1, URB1-DT, LATS1, SNORA80A, TMEM50B, HYMAI, LTV1, PLAGL1, ZC2HC1B, CERT1, FAM90A2P, KCNE1, COMMD10, D21S2088E, DNAJC28, STXBP5-AS1, SAMD5, WDR4, PHACTR2, SASH1, CBS, U2AF1, ITSN1,
SSR4P1, USP17L8, LINC00163, PICSAR, UBE2G2, SUMO3, PTTG1IP, PKNOX1, ICA1L, TMEM242, FGF7P3, NDUFV3, PDE9A, RUNX1, CRYAA, FAM117B, SLX9, LINC01547, ITGB2, ITGB2-AS1, SLC19A1, SCAF8, DEFB109A, TFF2, UTRN,
TIAM1, CLDN20, TFB1M, BAGE, IL10RB, RSPH1, TFF1, TMPRSS3, UBASH3A, GTF2H5, LINC00313, SERAC1, DDB2, NR1H3, ACP2, NHSL1-AS1, MADD, LOC100507462, SOD2, CCDC28A, ABRACL, REPS1, HECA, TAS2R39, SLC37A1,
OLIG3, NOX3, WTAP, MIR3145, HEBP2, NHSL1, DYNLT1, CITED2, LOC645434, STAT1, MIR3692, GOLGA8A, RSPH3, TAGAP, MRPL18, TCP1, SNORA29, SNORA20, LOC100129518, ACAT2, TULP4, SYNJ2-IT1, LOC649352, LOC100132735, SLC35D3,
NHEG1, IL20RA, SNX9, ECT2L, PBOV1, ARFGEF3, MIR3662, MIR4466, OSTCP1, LINC02901, ZNF295-AS1, ZBTB21, IL22RA2, TBP, PDCD2, PSMB1, IFNGR1, TXLNB, PXDNL, FNDC1, MAS1, ALDH8A1, PNLDC1, SLC22A2, LINC01010,
STAT4, LPAL2, AIRN, IGF2R, LOC729603, SLC22A1, SLC22A3, MIR3918, SYNJ2, PLAC4, MIR3197, MX2, BACE2, MX1, FAM3B, GLS, TIAM2, PLG, MAPK8, RIPK4, PACRG-AS1, DKFZp451B082, CAHM, LOC154449, MIR4644,
DLL1, ESR1, MIR1288, LINC00479, LINC00111, LINC00112, ARID1B, CYYR1, UMODL1-AS1, PDE7B, PRDM15, SGK1, LOC153910, MIR3668, HIVEP2, NCAM2, MTFR2, BCLAF1, CENPV, SYTL3, FAM120B, EZR, UBB, PERP, TNFAIP3,
LOC100130476, QKI, FAM66E, VTA1, MAP7, ADGRG6, MAP3K4, AGPAT4-IT1, DCDC2, PIGL, SNORD49B, TRPV2, SNORD49A, SNORD65, NMBR, AGPAT4, LINC01277, TMEM181, JARID2, MIR4465, TTC19, PACRG, MIR1233-1, MIR1233-2, LINC00515,
MIR155, MAP3K5, MIR155HG, HUNK, JAM2, GABPA, ATP5PF, MINDY3, PLEKHG1, ZSWIM7, ADORA2B, CSMD3, LINC00158, ITGA8, LOC339622, ZNF287, PEX7, CUBN, NCOR1, AHI1-DT, PTF1A, MSRB2, ARL5B, NSUN6, RSU1,
LRRC75A, SNHG29

Low copy number (1218):
HNRNPA1 SLC4A2 LINC00398 CBX5 FASTK SPANXN4 CUEDC1 DIRC3 FXYD5 DHX38 PLXNA2 CIMIP6 ALPK2 CACNA1C LINC00880 MAGEB18 USP20 MIR5190 CDK5 GBP6 MIR1-1 CRMA METTL2B RPH3AL LOC653486
LOC100506388 MYBPH DPP6 ANKRD40 ATP6V0E2 MIR4722 APBA2 SNHG28 MIR1-1HG SLAMF8 MYT1 PNPLA4 ALOX5 PNKP CTIF PCSK9 CTU2 FAM157A WFIKKN2 TOB1-AS1 TOB1 LUC7L3 SLC6A12 ITGA6 RPSAP52
TMBIM4 LLPH HELB ZNF862 ATP6V0E2-AS1 SRCIN1 KATNIP GCLC BIN1 MIR3976HG UTP18 ADGRD1 ATF5 EXOC4 SGCA H1-9P PPP1R9B COL1A1 PDK2 CACNA1G-AS1 EPN3 MYCBPAP DLX4 SAMD14 SPATA20
TMEM92 EME1 LRRC59 ACSF2 RSAD1 CHAD DLX3 MRPL27 PTPRN2 CNPY2 IL23A PAN2 APOF STAT2 MIP SPRYD4 PA2G4 ZC3H10 RPL41 GLS2 ESYT1 KAT7 TAC4 FLJ45513 FAM117A
SLC35B1 HOXB8 MIR10A HOXB2 HOXB3 HOXB4 HOXB5 HOXB7 HOXB-AS3 HOXB1 HOXB6 NACA PRIM1 PTGES3 ATP5F1B BAZ2A SNORD59B SNORD59A RBMS2 TAC3 METTL1 IRAK3 AVIL EEF1AKMT3 TSFM
ASB2 CPT1B CHKB-CPT1B DRICH1 IGLL1 SPMAP2 DTX3 B4GALNT1 ARHGEF25 SLC26A10P AGAP2 TSPAN31 MARCHF9 AGAP2-AS1 CDK4 NME2 NME1-NME2 NME1 SPAG9 POLE ABCC3 XYLT2 RAB5B PMEL CDK2
SUOX DGKA PYM1 DNAJC14 TMEM198B MMP19 ORMDL2 OR6C75 SARNP OR6C65 GDF11 CD63 OR6C76 OR6C2 RDH5 OR2AP1 ITGA7 BLOC1S1 BLOC1S1-RDH5 TMT1B OR6C70 OR6C68 OR6C4 RPS26 IKZF4
ERBB3 COQ10A CS NABP2 MYL6 MYL6B SLC39A5 RNF41 TIMELESS MIR196A1 HOXB9 HOXB13 PRAC2 PRAC1 MIR3185 OR9K2 OR6C3 PHB1 NXPH3 CBX1 MIR1203 SNX11 NFE2L1 HSD17B6 ZBTB39
ACKR5 MYO1A NAB2 NEMP1 STAT6 SHMT2 COXFA4L2 MIR1228 R3HDM2 STAC3 ARHGAP9 LRP1 NXPH4 HMGA2 INHBE INHBC MIR26A2 MSRB3 PTPRM PRSS56 PIEZO1 MAGEA6 PRKCH GPM6B EIF4E3
DCTN2 MBD6 DDIT3 MARS1 PIP4K2C LOC284080 MBTD1 DLGAP1 GPR107 NCS1 KRT83 ANKRD52 SMARCC2 SNF8 UBE2Z ATP5MC1 LOC283299 GIP OR5E1P CALCOCO2 OR6C74 OR6C6 OR10A7 TBC1D16 PRKAG2
NGFR PHOSPHO1 FLJ40194 MIR152 COPZ2 CDK5RAP3 PNPO PRR15L LOC100506844 ATP23 RDH16 SDR9C7 LEMD3 TEX26 TOGARAM2 TMEM175 DGKQ OS9 LRIG3 ITGA3 GSG1L ASS1 CACNA1G ABI3 GNGT2
IGF2BP1 TTLL6 NFE2 COPZ1 MIR148B ITGA5 ZNF385A GPR84 GTSF1 MYH11 NDE1 SP2 CTDSP2 NKAIN2 ABR GLI1 CYP27B1 ZP3 KIF5A MYO5B ABCB11 TBC1D30 LINC02389 MRPL45P2 MYL4
TMEM100 PCTP DHX40 SOBP TBX21 MRPL10 SCRN2 LRRC46 TBKBP1 NPEPPS KPNB1 SP6 VPS33B SLC28A1 MTVR2 MIR3614 COIL SCPEP1 B4GALNT2 MUCL1 GLYCAM1 DCD LACRT NCKAP1L PPP1R1A
PDE1B OR6C1 TESPA1 NEUROD4 SPOP LOC100240734 LINC02381 MIR3198-2 TBK1 XPOT MIR548Z MIR548C GNS LINC01465 MIRLET7I MON2 SLC16A7 OR1J4 OR1J2 OR1J1 OR1L8 OR1N2 OR1N1 WIF1 LHX2
MIR601 CRB2 MIR4737 GAPVD1 GOSR2 HEATR6 WNT9B WNT3 RPRML MIR5089 HLF CDC27 MMD RXYLT1 AVPR1A OR1L4 OR1L3 OR1L1 OR10P1 SLC25A25-AS1 PTGES2-DT PTGES2 ODF2 CERCAM BBLN
COQ4 SLC27A4 TRUB2 MIR219A2 MIR219B SWI5 URM1 GOLGA2 MIR600HG MIR600 STRBP GPR21 TRIM25 RNF126P1 AKAP1 DGKE C17orf67 NOG HAR1B HAR1A ARHGAP27 MIR4729 FMNL1 SPATA32 MAP3K14-AS1
MAP3K14 GDPD1 SMG8 CLCNKA LOC100240735 SMUG1 MIR615 HOXC5 HOXC4 HSPB7 ZBTB26 ZBTB6 LDLRAD4 C12orf56 HIGD1B C1QL1 HEXIM1 HEXIM2 IQSEC3 FNBP1 KICS2 FDPSP2 PTGS1 EFCAB13 MORN5
NDUFA8 LHX6 MRRF RBM18 ITGB3 RABEPK HSPA5 GOLGA1 RPL35 ARPC5L WDR38 RNFT1 CA4 WFDC21P RPS6KB1 USP32 LOC653653 ADGRD2 NR5A1 SNORD90 STK10 OR5C1 OR1K1 OR1B1 OR1L6
OR1Q1 OR4D1 MSX2P1 LOC100129034 OR4D2 GLE1 SLC25A25 NAIF1 LINC02089 CIZ1 MIR199B MIR3154 EEIG1 DPM2 PIP5KL1 ST6GALNAC4 ST6GALNAC6 ZER1 C9orf78 NRON LINC01501 ZBTB43 VEZF1 SRSF1 DYNLL2
ADAM11 GJC1 ARF2P LINC02210 MIR301A PRR11 KIF2B FLJ12825 MIR454 SKA2 SLAMF9 MIR2861 CDK9 MIR3960 EFTUD2 KIF18B FPGS GFAP DNAAF19 CFAP157 MIR3911 PTRH1 STXBP1 TTC16 SH2D3C
TOR2A ZNF652 KLHL29 ZBTB34 ACBD4 RASSF3 OLFML2A COL13A1 COX11 MIR181B2 MIR181A2 MIR181A2HG DTX2 TBC1D3P1-DHX40P1 TUBD1 ANGPTL2 PYDC2 ADGRL3 PDCL DPY19L2 RC3H2 CD300LG OSBPL7 LPO EPX
MKS1 DNM1 MPP3 AK1 MIR4672 ATP1A4 ZDHHC12 LOC100506100 SH3GLB2 PKN3 MEGF9 DOLK SPOUT1 TBC1D13 ENDOG PHYHD1 LRRC8A MTMR4 SEPTIN4 NEK6 CDK5RAP2 NTMT1 ASB6 USP15 PTGES
PPM1E TOR1A TOR1B MAPKAP1 NUP62 IL4I1 YPEL2 MRPS23 KCNQ1 ZFC3H1 THAP2 RPL12 SNORA65 ZNF79 ENG GLIPR1L1 CAPS2 DCAKD NMT1 PBX3 STXBP4 TMEM101 NAGS FAM215A MPP2
PPY TOM1L1 DYNC2I2 SPTAN1 SCAI MIR4478 GGTA1P FAABTP TBC1D15 MRS2P2 PSMB7 TSPOAP1 MPO LCN2 LINC02913 LINC00963 C9orf50 SET IER5L LOC100288842 KYAT1 PSMD5 NUP188 RAD51C STH
PPM1H RABGAP1 ITGA2B DIRAS2 ANKFN1 MIR4290 RAB21 SLC2A8 LOC644172 DBF4B PLEKHM1 NIBAN2 KANSL1-AS1 LRSAM1 GLIPR1L2 KRR1 GLIPR1 KCNC2 CRAT AMBP KIF12 LSM12 PYY HDAC5 G6PC3
TSPYL6 ASB16 ASB16-AS1 HROB TMUB2 ATXN7L3 UBTF PPP6C NR6A1 ALX1 TSPAN19 SLC6A15 ATXN7L3B GARNL3 LRRC37A5P GNG10 UGCG MIR4668 SHOC1 SUSD1 TSPAN8 LOC100506585 CCDC43 MEIOC MIGA2
DOLPP1 FBXW2 MAPT-IT1 TMEM268 ATP6V1G1 PRRX2 CUTALP MIR455 LOC286370 MIR618 MIR4699 MIR617 MYF5 MYF6 PHF19 BBS10 ANG RNASE4 TNS2 PTPRR SLC25A39 RUNDC3A FAM171A2 GRN KLF4
NBDY IMPA2 SLC46A2 PTPA MELTF-AS1 MELTF RALGPS1 OR13C4 OR13F1 L3MBTL4 MKRN9P NTS RASSF9 POLE3 ALAD HDHD3 SRGAP1 SLC4A1 BSPRY C9orf43 MVB12B OR13D1 LOC286367 OR13C9 LINC00474
TRHDE-AS1 ERCC2 LOC100507377 FZD2 C5 GPATCH8 TEX14 BRINP1 TRIM37 COL23A1 LRRTM3 WLS TRAF1 OSBPL8 LOC150776 RAD23B PPP3R2 RNF20 OR2K2 SNORA70C TRIM32 OR13C3 OR13C8 TLR4 SNRPD1
SLC31A2 FKBP15 PRPF4 RNF183 CDC26 RGS3 WDR31 TTLL11 GLIS3 GSN MIR147A MIR1252 LRRIQ1 NIPSNAP3A NIPSNAP3B SMIM35 TNFSF15 HSF5 TNFSF8 CNTRL MFAP2 LOC100505478 LMX1B SPPL2C LIN7A
CSRP2 ZDHHC17 CCDC59 GNG12-AS1 ESCO1 PHLDA1 NAP1L1 FRRS1L ACTL7B ACTL7A MIR32 TMEM245 ABITRAM PGAP4 C2CD2 SMC2 TXN MIR21 TXNDC8 TAL2 KRT85 MIR320C1 FAM131C MIR1-2 MIR133A1
SLC31A1 FAM225A STOM ZFP37 TRHDE RNF223 AGRN INIP RAB14 ANKS1B MAPT-AS1 LOC574538 ACSS3 E2F7 TMEFF1 CAVIN4 MSANTD3-TMEFF1 GRIN3A RNF43 ADAMTS17 PLCD3 ELP1 PPP1R12A BAAT ZNF189
MRPL50 ALDOB OTOGL SNX30 ZNF618 FKTN INSIG1 MIB1 PTPRQ RGS6 TMEM38B SDR42E1 HTR5A-AS1 PAXIP1-DT MUSK SHH CNPY1 LGR5 ACYP2 WHRN AKNA MAF STX17-AS1 MSANTD3 LRRC19
SLC7A1 METTL25 POU6F2 PTPN3 CTNNAL1 ZNF483 PTGR1 ECPAS DYNLRB2 FSD1L SLC44A1 PAXIP1 PAXIP1-AS2 TTC7B ABHD3 MNX1 MNX1-AS1 GREB1L DAB2IP TNC MIR2278 LOC285889 HSD17B2 RNF32-DT RNF32
MIR3074 MIR24-1 MIR27B MIR23B C1orf159 HTR5A EN2 DNAJC25 DNAJC25-GNG10 TAFA2 HSDL2 SLC35D2 XPA NCBP1 CCDC180 LINC00244 MIR153-2 KIRREL1 ANP32B HEMGN TRMO FOXE1 TEX10 ORM1 GRID1
FAM225B LOC100129617 UBE3C NOM1 CLCNKB LMBR1 FANCC KLHL36 LOC100132781 CTSV ZNF782 ZNF510 HABP4 ZNF367 LOC441455 PRXL2C LOC158434 HSD17B3 MAPT GAS2L1P2 TDRD7 TMOD1 SUGT1P4-STRA6LP-CCDC180 LOC100499484 STX17
NANS ALG2 SEC61B PLAA ESPNP IFT74 GALNT12 CLTC TRIM14 MLYCD HSDL1 DNAAF1 ANKS6 WFDC1 IFNK C9orf72 ZNF883 TRPC2 MOB3B EQTN MTHFSD FOXC2 FLJ30679 NR4A3 DENND1A
PTRH2 CDC14B ZDHHC7 CIBAR2 LINC00092 EXOSC2 MIR5093 NAV3 TSTD2 CACNA1C-IT3 COL27A1 CACNA1C-AS4 SIPA1L3 INTS13 TGFBR1 CYLC2 ERP44 CAAP1 DNAJB6 MIR4720 MIR1910 CLMB PLPPR1 ERGIC2 FAR2
CMC2 CENPN LOC146513 OR13C5 FOXF1 FGFR1OP2 ROCK1 ALOX5AP FOXL1 TMUB1 GBX1 ASB10 FBP1 FBP2 LOC100272217 NRIP2 LOC283440 TULP3 ITFG2 FKBP4 CACNA1C-AS1 RHNO1 LOC100507424 MEAK7 COTL1
SLC71A3P LOC400548 OR13C2 LINC00311 LOC727710 LOC158435 PRDM12 MANSC4 MRPS35 REP15 KCNG4 LPAR1 ERCC6L2-AS1 MIR3907 CRYGN WDR86-AS1 GATA6 RHEB TBC1D2 WDR86 MIR671 ABCF2 SMARCD3 CHPF2 GINS2
GADD45G ETFRF1 LINC00917 MIR4302 RASSF8-AS1 SSPN BHLHE41 EMC8 ATMIN GCSH MBTPS1 LOC100288974 FUT2BP MAP1LC3B FRMD4A ABCA1 TM7SF3 MED21 C12orf71 MIRLET7F1 MIRLET7A1 MIRLET7D SLC71A2 LINC02603 NUTM2F
MIR4291 BARX1 S1PR3 PTPDC1 LOC286238 MIR4289 ANKRD19P BICD2 FOXM1 BMAL2 HSBP1 PTBP3 FAM120AOS FGD3 NINJ1 SNORA84 MIR3651 CRISPLD2 LINC00475 NOL8 KIAA0513 KIAA1958 LOC100128361 OSGIN1 OGN
GAN CKS2 MIR3153 NUB1 INVS PRKAG2-AS1 IRAG2 LINC02909 OVCH1 CORO2A C16orf46 CCHCR1 SLC25A24 FENDRR C16orf95 LINC01003 FABP5P3 SPATA31C2 ZNF169 AGAP3 ASPN CDK20 LOC100132077 FUBP3 SUSD3
FAM120A2P MPHOSPH6 BCO1 OMD LOC100128076 KLHL42 IPPK PAWR GOLT1B PTHLH AOPEP SECISBP2 LOC441601 RASSF8 DNAI7 XRCC2 ABCC4 LRP5L LINC00477 ACTR3B SPATA31E1 LOC392364 C9orf152 KRABD3 ZNF467
SSPOP MIR3182 NXNL2 STK38L ZNF484 NECAB2 HNRNPK QNG1 MIR7-1 SLC28A3 KCNA1 TIGAR FAM120A PHF2 LOC100507346 USP10 WNK2 ERCC6L2 RBM33 SPX RECQL LDHB ABL1 CTAGE1 ESYT2
ZNF786 ZNF425 ZNF398 GSE1 ETNK1 C2CD5 UNQ6494 SKAP1 GALNT11 DELEC1 ZNF783 ZNF212 ZNF746 ZNF777 ZNF282 FUT2 ISCA1 ZCCHC14 MIR4670 RMI1 GKAP1 FGF23 FERRY3 RAD51AP1 KCNA6
GALNT8 NDUFA9 DYRK4 FGF6 SYT1 NFIL3 SPTLC1 CA5A PYROXD1 CMAS FAHD2B TMTC2 AGMO ASTN2-AS1 C7orf33 JPH3 CCDC91 SEMA4D MIR920 COX4I1 TUT7 SVEP1 SPATA31D5P SPATA31D4 LOC155060
ZNF767P TLE1 ROR2 SHC3 GRIP1 LOC100129316 NAA35 SPIN1 UBQLN1 IDNK ECM2 MIR3910-1 MIR3910-2 KIF27 AKAP3 PRMT8 PARP11 AUH KCNJ8 SLC7A5 IAPP CTSLP8 CLEC18C GAS1 LOC100506834
PDIA4 CRHR1 FAM90A1 DYNC2I1 PAPPA EPB41L4B DDX19B SPATA31D3 SPATA31D1 CDH13 GOLM1 KANSL1 KLHDC4 ABCC9 PALM2AKAP2 LOC286359 FHOD1 SLC9A5

Gene list: KYO1
cell line derived from haematopoietic_and_lymphoid_tissue (Cancer Cell Line Encyclopedia)
